# t63-testes_male_8w

Organism: Rattus norvegicus (genes given as human orthologs)
Source: Harmonizome dataset MoTrPAC Rat Endurance Exercise Training
Set type: tissue sample
Association: gene-tissue sample association by differential expression of gene across tissue samples
Measurement: gene expression by RNA-seq

rat tissue sample identified by [tissue]_[sex]_[age in weeks] (Molecular Transducers of Physical Activity Consortium)

Low expression (1):
- LCP1 (lymphocyte cytosolic protein 1)
